Organism: Homo sapiens
Source: Harmonizome dataset DISEASES Text-mining Gene-Disease Association Evidence Scores
Set type: disease
Association: gene-disease associations from automated text-mining of biomedical literature
Measurement: association by text-mining

Genes (7):
- NDUFS3 (NADH:ubiquinone oxidoreductase core subunit S3)
- PIK3CA (phosphatidylinositol-4,5-bisphosphate 3-kinase catalytic subunit alpha)
- GGT2P (gamma-glutamyltransferase 2, pseudogene)
- GGT1 (gamma-glutamyltransferase 1)
- CCND1 (cyclin D1)
- HRAS (HRas proto-oncogene, GTPase)
- ERBB2 (erb-b2 receptor tyrosine kinase 2)

Set: ethmoid sinus adenocarcinoma
An ethmoid sinus cancer that derives_from epithelial cells of glandular origin. (Human Disease Ontology, DOID_2766)
